hsa-miR-3173-5p
Homo sapiens, Harmonizome dataset TargetScan Predicted Conserved microRNA Targets

Link: http://www.targetscan.org/cgi-bin/targetscan/vert_70/targetscan.cgi?mirg=hsa-miR-3173-5p
Set type: microRNA
Association: target gene-microRNA associations predicted using conserved miRNA seed sequences
Measurement: association by computational motif search

Genes (266):
TRIM9, SLC38A4, LRP3, SLC12A5, MXI1, P2RY4, NUP58, CDK12, IGFBPL1, PLEKHB2, AKAP7, LMO4, TMEM131, DPP4, SLC8A3, TUSC2, KCNE3, RNF4, STMN2, PCDHA9, PCDHA1, PCDHA11, PCDHA10, PCDHA12, PCDHA8,
PCDHA5, PCDHA4, PCDHA7, PCDHA6, ISG20L2, PCDHAC2, PCDHA13, PCDHA2, PCDHA3, GPR62, PCDHAC1, HSPB7, POU3F2, SNU13, RUNX1, RAP1GAP, KDM4A, PHLPP1, AGO1, AQP2, POLDIP2, TP53INP1, ZBTB39, EML1, FBXL17,
CDK16, LMX1A, MED12L, UNK, STX4, NRXN2, AJAP1, PKP3, SMNDC1, DCANP1, TIMM22, PHF8, ST13, EDA2R, ELOVL5, NR2C2, CLCN6, JPH4, ZBTB6, TEX261, FADS1, FAM161A, IST1, EDEM1, PIGU,
FAXDC2, ABCC1, VAMP2, KCNQ1, NIBAN2, ZNF365, KLF12, EIF1AD, ZNF710, LHX1, TP53INP2, XIAP, PURB, DHDDS, PSD, DCLK3, CRTC2, SLC27A4, ETV5, SLC25A4, PRELID1, PACSIN1, HACE1, CAMK1G, ZC3H10,
POU2F1, LGR4, FNDC5, SMG1, ASIC1, SETD7, PCF11, ELAVL3, FMNL2, EFNA1, KALRN, RASGEF1A, COL5A2, B4GALT3, HNRNPA1, RLIM, FOXH1, GLDC, SYT6, CYFIP2, PRDM1, ADAMTS10, CHP1, FUT1, RUFY3,
KLC2, SNTB2, NKX2-8, CPLX3, ZBTB8B, FGD1, KANK4, UPF3B, ADAM19, SCARF2, PARP14, TAB1, RASAL2, PTPN12, FHIP2A, MMAB, FZD2, LPIN3, CCDC184, RNFT2, EPOP, LIMD2, BAIAP2, MMP24, SLC30A8,
CNTNAP2, N4BP3, FOXJ3, CFAP263, BTBD7, RNF185, KCNN3, HTR2C, FZD5, ELOA, OSTM1, USP8, KDM4B, STRN, POU6F1, DGKG, ESRRA, FOXP4, PPP4R3A, ACAN, ZNF618, SZRD1, LSM12, MEF2C, CHKB,
AP5B1, STK40, RFTN1, ZCCHC14, MEF2D, DYRK2, BDH1, FAM168B, DCUN1D3, HIF1AN, TRAPPC14, MINK1, PLEKHA6, RNF121, ZNRF1, FGF1, STOML1, TIMM17B, EXTL3, PIP4P1, MBLAC2, ADORA2A, SBF1, BEAN1, MEGF8,
CUX1, PRR12, MARK2, POU2F2, MARCHF9, EIF4EBP1, HAPLN1, CPEB4, PPP1R1B, GRIN1, SORT1, USP46, SGSM1, INPP5B, ANKRD33B, BCLAF3, MEGF11, KCNH3, DSTYK, FBXO41, ATF7, LMTK2, DMWD, CLDN19, THRB,
KLHDC10, ARL4C, LRFN1, NDST1, ESR1, NACC1, MDGA1, IL2RB, WWTR1, ZBTB7A, CPLX2, KCNAB2, SMC1A, TFAP2B, FSTL4, TIA1, RALGAPA2, SLC46A1, MSRB3, PPP1R16B, PAX6, ZDHHC3, FBXO33, GNG2, GSK3B,
RUNX1T1, BACE1, SHANK3, GDF11, DCAF10, PPM1A, HIPK2, ATXN1, CDC14B, KIF3B, RAB11FIP4, CBX7, PCYT1B, ZBTB7B, NSD1, NDOR1
